regulation of sequestering of calcium ion
Homo sapiens, Harmonizome dataset GO Biological Process Annotations 2023

Any process that modulates the frequency, rate or extent of the binding or confining calcium ions such that they are separated from other components of a biological system. (Gene Ontology, GO_0051282)

Link: http://amigo.geneontology.org/amigo/term/GO_0051282
Set type: biological process
Association: gene-biological process associations from curated gene annotations
Measurement: association by literature curation

Genes (10):
ANK2 ANXA6 DIAPH1 FKBP1B LIME1 MTLN PTK2B RYR2 TRDN UBASH3B
